microRNA set: DGCR8
Species: Homo sapiens
Database: miEAA, NPInter mature

microRNAs (15):
- hsa-miR-1224-3p
- hsa-miR-1306-3p
- hsa-miR-148a-3p
- hsa-miR-148b-3p
- hsa-miR-152-3p
- hsa-miR-185-3p
- hsa-miR-205-3p
- hsa-miR-30e-3p
- hsa-miR-379-3p
- hsa-miR-382-5p
- hsa-miR-4306
- hsa-miR-452-3p
- hsa-miR-455-3p
- hsa-miR-4644
- hsa-miR-652-3p
